Sebastes inermis: curated Gene Ontology annotations
Source: UniProt-GOA
Evidence codes: ISS sequence or structural similarity

cytoskeleton (cellular component, GO:0005856)
- G9FYP3 (Beta-actin): located in, ISS

dense body (cellular component, GO:0097433)
- G9FYP3: located in, ISS

focal adhesion (cellular component, GO:0005925)
- G9FYP3: located in, ISS

plasma membrane (cellular component, GO:0005886)
- G9FYP3: located in, ISS
